Gene set: regulation of mitotic nuclear division
Species: Homo sapiens
Database: Harmonizome dataset GO Biological Process Annotations 2023
Link: http://amigo.geneontology.org/amigo/term/GO_0007088
Set type: biological process
Association: gene-biological process associations from curated gene annotations
Measurement: association by literature curation

Genes (57):
- EDN3 (endothelin 3)
- CCNB1 (cyclin B1)
- INS (insulin)
- DUSP1 (dual specificity phosphatase 1)
- CHEK1 (checkpoint kinase 1)
- NUP62 (nucleoporin 62)
- TGFA (transforming growth factor alpha)
- IL1A (interleukin 1 alpha)
- EREG (epiregulin)
- MKI67 (marker of proliferation Ki-67)
- PRMT5 (protein arginine methyltransferase 5)
- DAPK3 (death associated protein kinase 3)
- CD28 (CD28 molecule)
- PDXP (pyridoxal phosphatase)
- L3MBTL1 (L3MBTL histone methyl-lysine binding protein 1)
- TOM1L1 (target of myb1 like 1 membrane trafficking protein)
- CDCA2 (cell division cycle associated 2)
- RGCC (regulator of cell cycle)
- PDGFRB (platelet derived growth factor receptor beta)
- DMRT1 (doublesex and mab-3 related transcription factor 1)
- BMP4 (bone morphogenetic protein 4)
- KIF20B (kinesin family member 20B)
- INSR (insulin receptor)
- IGF1 (insulin like growth factor 1)
- AURKAIP1 (aurora kinase A interacting protein 1)
- CDK5RAP2 (CDK5 regulatory subunit associated protein 2)
- FBXO5 (F-box protein 5)
- PKMYT1 (protein kinase, membrane associated tyrosine/threonine 1)
- USP44 (ubiquitin specific peptidase 44)
- CCDC8 (coiled-coil domain containing 8 subunit of 3M complex)
- PIN1 (peptidylprolyl cis/trans isomerase, NIMA-interacting 1)
- BTC (betacellulin)
- ANAPC15 (anaphase promoting complex subunit 15)
- LRP5 (LDL receptor related protein 5)
- DRD3 (dopamine receptor D3)
- CUL7 (cullin 7)
- PDGFB (platelet derived growth factor subunit B)
- IL1B (interleukin 1 beta)
- NEK2 (NIMA related kinase 2)
- PHIP (PHIP subunit of CUL4-Ring ligase complex)
- BORA (BORA aurora kinase A activator)
- NUSAP1 (nucleolar and spindle associated protein 1)
- AURKA (aurora kinase A)
- EGF (epidermal growth factor)
- CDC25C (cell division cycle 25C)
- CUL9 (cullin 9)
- EDN1 (endothelin 1)
- OBSL1 (obscurin like cytoskeletal adaptor 1)
- RCC1 (regulator of chromosome condensation 1)
- CAV2 (caveolin 2)
- NME6 (NME/NM23 nucleoside diphosphate kinase 6)
- TOM1L2 (target of myb1 like 2 membrane trafficking protein)
- EPGN (epithelial mitogen)
- BMP7 (bone morphogenetic protein 7)
- LCMT1 (leucine carboxyl methyltransferase 1)
- IGF2 (insulin like growth factor 2)
- FBXO43 (F-box protein 43)
